Gene list: Hemangioendothelioma
Species: Homo sapiens
Database: Enrichr library Rare Diseases AutoRIF ARCHS4 Predictions
Set type: genes associated with a disease
Resource: https://amp.pharm.mssm.edu/geneshot/

Genes (200):
SLC15A3, MYH9, PFKFB3, ANAPC2, MAPKAPK2, LASP1, MAN2B1, TGFBR2, RAB5C, ABCD1, CLCN7, CTDSP1, NECTIN2, ARAP1, PSAP, FLII, RAPGEF1, KLF16, CD68, ARHGEF11, INPPL1, EHD1, KIAA2013, LAMB2, FCGRT,
TGOLN2, SBNO2, RNF19B, DRAM1, SLC39A7, TRIP10, KDM5C, LMNA, ACTN1, C1S, CAPZB, LILRB2, STK40, SQSTM1, ZNF710, SQOR, ISY1-RAB43, TOM1, GRAMD1A, RXRA, LRP1, WDR81, SRC, GRINA, TRIM25,
TMEM63B, P4HB, ABCC1, SPHK1, TNS3, TSPAN4, TAOK2, AKT1, VASP, SLC16A3, CEBPB, ECE1, TTYH3, IGF2R, IER3, PHRF1, PNPLA6, SPSB1, EHBP1L1, PPARD, NAGLU, PXDC1, NID1, PPP1R12C, GNAI2,
MGAT1, PBX2, MYO9B, ERF, TMBIM1, SEC61A1, METRNL, NOP9, BCL3, RRBP1, PACSIN2, TBC1D2B, MVP, GAA, ZYX, SNX33, NINJ1, FLNA, CTSB, TMEM127, CTDSP2, FOSL2, IFNGR2, SOCS3, CREG1,
RAB35, SEPTIN9, AMPD3, EPAS1, LRP10, ZSWIM8, CMTR1, CYFIP1, PLEKHO2, TCIRG1, SDF4, MINK1, PLEKHM2, NUCB1, CTSA, ZDHHC5, CLPTM1, DENND5A, FURIN, SURF4, WDR1, TJP2, ENG, MAFK, GAK,
GRN, AP5B1, RIPK1, NDST1, ARHGEF2, ANXA11, EMILIN2, OGFR, TPM4, ELF4, PIM3, MAFG, SUPT6H, ATRN, PLXNB2, CTSZ, MMP14, APH1A, CD81, ATP13A3, SLC38A10, CHPF2, B4GALT5, HDLBP, CHMP4B,
H6PD, ICAM1, NIBAN2, PICALM, NFKB2, EHD4, ATXN7L3, SLC12A4, RELB, ELL, TGFB1, TRAPPC10, SZRD1, TPD52L2, INF2, MOGS, TFE3, FBRS, PLAUR, TLN1, MSN, MGAT4B, ACSL1, SNX9, SIRPA,
SLC4A2, IL13RA1, ZC3H12A, LAMP1, FNDC3B, TICAM1, TNIP1, UPF1, MYO1C, HEXB, KHNYN, APLP2, PLXND1, PPIF, ARHGAP31, DNM2, REXO1, ANO6, TPCN1, CAPNS1, TMEM259, PPP1R18, NFE2L1, TNFRSF1A, GNS
